Avian infectious bronchitis virus (strain Beaudette US): curated Gene Ontology annotations
Source: UniProt-GOA
Evidence codes: IPI physical interaction

protein binding (molecular function, GO:0005515)
- s (S protein): enables, IPI with UniProtKB:P09958 PMID:32703818
